Organism: Rattus norvegicus
Source: miEAA, GO Annotations indirect mature

microRNAs (3):
rno-miR-27b-3p, rno-miR-190a-5p, rno-miR-21-5p

microRNA set: positive regulation of cell-cell adhesion (GO:0022409)
